Organism: Homo sapiens
Source: Harmonizome dataset GO Biological Process Annotations
Set type: biological process
Association: gene-biological process associations from curated gene annotations
Measurement: association by literature curation

Genes (8):
- ADRA2A (adrenoceptor alpha 2A)
- ADRA2B (adrenoceptor alpha 2B)
- ADRA2C (adrenoceptor alpha 2C)
- AGTR2 (angiotensin II receptor type 2)
- C5 (complement C5)
- CRH (corticotropin releasing hormone)
- P2RY1 (purinergic receptor P2Y1)
- P2RY12 (purinergic receptor P2Y12)

Gene list: negative regulation of norepinephrine secretion
Any process that decreases the frequency, rate or extent of the regulated release of norepinephrine. (Gene Ontology, GO_0010700)
Link: http://amigo.geneontology.org/amigo/term/GO:0010700
